Organism: Rattus norvegicus
Source: miEAA, miRBase Seed family mature

microRNAs (1):
rno-miR-1956-3p

microRNA set: GGCUGGC
